Organism: Homo sapiens
Source: Human Phenotype Ontology gene annotations

Genes with this phenotype in their diseases (2):
- ZPR1 (ZPR1 zinc finger): growth restriction, hypoplastic kidneys, alopecia, and distinctive facies (OMIM:619321, 4/4)
- TWIST2 (twist family bHLH transcription factor 2): ablepharon macrostomia syndrome (OMIM:200110, 3/12)

Further genes annotated to more specific terms (1):
- EIF5A (eukaryotic translation initiation factor 5A)

Phenotype: Hypoplasia of eyelid
Developmental hypoplasia of the eyelid.
Identifier: HP:0430009
Synonyms: Decreased size of eyelid; Hypoplasia of the eyelid; Hypoplastic eyelid; Underdevelopment of eyelid
Parent terms: is a Aplasia/Hypoplasia of the eyelid
Child terms with annotated genes: Hypoplasia of the lower eyelids (1)
